Gene list: PMC10257194-mmc6.xlsx-Sheet3-UP
Species: Homo sapiens
Database: Enrichr library Rummagene signatures
Study: PMC10257194
Set type: gene sets mined from supplementary tables of open-access papers
Resource: https://rummagene.com/

Labelled up (295):
STXBP5, ZNRD2, CDC16, KRT80, TARDBP, RPL31, RTCB, JAK3, KRAS, CNBP, RUVBL2, COG6, HNRNPK, RELCH, HGS, BTF3, COPB1, ITIH2, APEX1, CASS4, RPS4X, RPLP0, KRT71, KRT78, SRP72,
EIF3E, PSMD9, OGA, CNIH4, CPEB2, VCPIP1, PDCD4, CDH5, GRB10, SNF8, CTAGE15, SERPIND1, KRT2, MIA2, STRIP1, PRDX4, C4A, PRUNE1, RPL7, RANBP1, GOLIM4, PDGFB, KALRN, TUBA1C, S100A8,
KPRP, RPS6, YOD1, GALK2, SCAMP3, ARFGEF1, PCBP2, ATPAF1, TIMM9, SRM, GATD1, RELN, GPX3, ADAM17, CMIP, BANF1, UNC45A, WDR26, PTDSS1, SHBG, EEF2, CTAGE1, EIF5AL1, HNRNPA1L2, GCC2,
PF4, ACSS2, HPR, SERPINA1, LST1, UBXN1, KRT13, RPS5, DSG1, GMFG, RAB34, ARMC6, DUSP23, EIF5A, CNOT1, TRADD, LAT2, LYSMD3, ARMC8, GOLGB1, AKAP13, UBAP1, BCL2L13, ARCN1, FKBP15,
ITIH1, MTHFD1, PYCR2, TRAFD1, RABGEF1, LY75-CD302, RPL12, CTAGE8, CLPTM1, SCARF1, SH2B3, RNF31, DNAJC1, SMS, DAPP1, LRG1, ADSS2, PPP2R2D, KRT10, PHKB, TMEM263, PTPN18, PLCB2, BAG6, RBCK1,
FES, UPF1, OSTF1, RPS9, OAF, SF3B4, IFITM3, RPS16, RBPMS2, CDKN1A, PRKAB2, HDAC6, PRKAG1, C4B_2, CAMK2G, RPL15, ZC3HAV1L, ABCF1, PDLIM5, DOK1, FKBP5, SKIC3, TRIOBP, ARRDC1, ARL15,
RUVBL1, TMCC2, AP3B1, CHORDC1, BLOC1S4, MAP4, BCHE, HSPB1, PF4V1, NAT2, VPS16, FASN, PTPN1, COMMD8, ARAP1, AARS1, SYK, USP4, ARFGAP1, RPL22, PCBP1, NEK9, ABHD14B, RAB3GAP2, VPS8,
F13B, ANKRD10, VPS51, ZFAND1, COPA, CTAGE6, CDV3, PPID, CMPK1, CNOT9, RNH1, STAM2, RPS13, LPP, ARFGAP3, GAK, MARVELD1, UBL4A, PDXDC2P, RPS10, LY75, RNF170, MOB3C, MACF1, SNCA,
GC, RAB3GAP1, SQSTM1, HNRNPA1L3, PDXP, RPS12, PRAF2, ACAP1, XRN1, SKIC2, CC2D1B, PHKG2, GSPT2, PDXDC1, PCBP3, C4B, MCTP2, LSM4, CSE1L, GAS2L1, ITPRID2, RILP, HP, LSM12, C1S,
ATG12, CLTC, ACO1, RPL18, EXOC6, CTAGE4, SYNRG, RABGAP1, CPB2, RPS18, KRT1, RABEP1, FRMD8, RACK1, SEC14L5, MTMR14, CD2AP, CASP9, HNRNPH1, FRMD8P1, SAR1A, ABHD12, C1R, RALBP1, ITIH3,
TMEM87B, COPB2, PTP4A2, UBAP2L, DGKQ, ARPP19, AIP, CTAGE9, LASP1, CSRP1, EIF2D, BICD2, NAT1, RPLP0P6, C3, STX12, HNRNPA1, FKBP11, PMVK, BMP2K, A2M, ZYX, YBX1, IFITM2, HEXIM1,
SOS1, ARFGEF2, RPL4, EFL1, RRBP1, DOCK8, ITPA, IKBKG, GALK1, FNBP1L, ATG5, DGKZ, PTPN7, TMED5, SERPINA3, TNPO1, SVEP1, TTC1, WDR91, NEK7
